Organism: Candida tropicalis MYA-3404
Source: Gene Ontology annotations
Aspect: biological process
Evidence codes: IEA electronic annotation

Genes annotated directly: acts upstream of or within, IEA (4):
CNB1, CTRG_01910, PMC1, YVC1

Further genes annotated to more specific terms (2):
GDT1 PMR1

GO term: intracellular calcium ion homeostasis
A homeostatic process involved in the maintenance of a steady state level of calcium ions within a cell.
Identifier: GO:0006874
Synonyms: cellular calcium ion homeostasis
Parent terms: is a intracellular monoatomic cation homeostasis; is a calcium ion homeostasis
Child terms with annotated genes: Golgi calcium ion homeostasis (2)
